myosin filament assembly
Dictyostelium discoideum, Gene Ontology annotations

The aggregation, arrangement and bonding together of a filament composed of myosin molecules.

Identifier: GO:0031034
Parent terms: is a myosin filament organization; is a protein-containing complex assembly
Child terms with annotated genes: myosin II filament assembly (2)
Aspect: biological process
Evidence codes: IDA direct assay

Genes annotated directly (6):
- mlcR (Regulatory myosin light chain): involved in, IDA PMID:4278009
- pppA (protein phosphatase 2A scaffold subunit): involved in, IDA PMID:10491107
- phr2AB (protein phosphatase 2A B55 regulatory subunit): involved in, IDA PMID:10491107
- pho2A (protein phosphatase 2A catalytic subunit): involved in, IDA PMID:10491107
- mhcA (myosin II heavy chain): involved in, IDA PMID:4278009
- mlcE (essential myosin light chain): involved in, IDA PMID:4278009

Further genes annotated to more specific terms (2):
pakA pkbA
